Gene list: GOBP_RIBOSOMAL_LARGE_SUBUNIT_EXPORT_FROM_NUCLEUS
Species: Homo sapiens
Database: MSigDB 2026.2.Hs, GO biological process
Description: ribosomal large subunit export from nucleus
Exact source: GO:0000055

Members (8):
- NUP88 (nucleoporin 88)
- NUP160 (nucleoporin 160)
- XPO1 (exportin 1)
- SDAD1 (SDA1 domain containing 1)
- NPM1 (nucleophosmin 1)
- RAN (RAN, member RAS oncogene family)
- RBM10 (RNA binding motif protein 10)
- NMD3 (NMD3 ribosome export adaptor)
